ZNF148 (zinc finger protein 148)
Homo sapiens, ChEA3 tissue library, circulatory

Content: genes co-expressed with the factor in samples of this tissue

Co-expressed genes (300):
ZNF417 MIB1 ZBED6 ERCC6L2 PPP1R12A ZZZ3 BBX MAN1A2 ARHGAP12 PPP4R2 BTAF1 LTN1 ERBIN VPS13A MLH3 DMXL1 SNX13 XRN1 CEP350 MIA3 UBE3A ZBTB41 ZDBF2 SMAD4 APPBP2
PJA2 RHOT1 MED13 ZNF197 FBXL3 CPLANE1 KDM5A APPL1 ZNF160 CREB1 ANKRD26 OXR1 SBF2 ZDHHC17 TRIM23 BNIP2 POLK BLTP1 FBXL4 ZC3H11A RUFY3 ANGEL2 UBR2 SETX SMAD5
UEVLD CHD9 CHM TASOR ZFP30 UBR1 HELZ ZNF638 SP3 ZNF644 USP33 TAOK1 EPC2 HCFC2 PHF3 KLF12 FER PHF20L1 PPIP5K2 NAB1 TOGARAM1 STX17 DNAJB14 KIDINS220 ZNF615
JMY TTBK2 GOLGB1 TRIM33 NPHP3 ZNF510 STAG1 ZNF248 METTL15 GIGYF2 ACAP2 ZBTB1 ELF2 ATP11B ZBTB11 CHD6 PTPN4 USP47 PRKD3 RIF1 TBL1XR1 ATF2 OSBPL8 PTAR1 DOP1A
ZFYVE16 EDRF1 LRP6 SENP6 KIAA0232 XIAP WDR89 TMF1 ZMYM2 TTC3 ZNF451 SPG11 ARFGEF1 MORC3 PPP4R3B TRIP11 ZNF555 USP34 TBC1D12 UBXN7 HECTD1 NIN ANKRD36 RBM27 PEX1
SECISBP2L PCM1 IRAK1BP1 SH3YL1 CLASP2 CEP162 DENND4C RALGAPA1 RLIM KRIT1 CLOCK CAPN7 APC SPOPL ZNF25 BIRC6 CACUL1 NCOA2 WDR7 DYNC2H1 MYO9A ADAM10 ZHX1 ZYG11B ALMS1
TAF1 ATRX DENND4A TRAPPC11 PIKFYVE NR1D2 RELCH MED13L DPP8 IFT80 ATAD2B LPGAT1 RP11-274B21.1 SOCS6 DICER1 ZNF605 ZNF776 CEP295 PRKAR1A ZMYND11 ZRANB1 VPS13C SAMD8 UBR5 CNTLN
VPS54 SMC5 BRD10 LRIG2 USP9X TULP4 ZNF470 RLF ZNF252P FEM1B AKAP11 SRGAP2C DYRK1A SERINC1 CEP120 PGGT1B BCLAF3 TTC14 NBEAL1 CRYBG3 SBNO1 CUL5 TBCK GPATCH2L PUS7L
DZIP3 ZNF841 ZNF221 DST HLTF CCSER2 ZNF441 FBXO25 NSD3 STXBP5 TTC21B DCAF17 PIK3CA REST CTDSPL2 GABPA RNF217 CCDC186 CEP57 AHI1 ARID2 CCDC66 KCTD18 THOC2 ZNF136
ZNF626 RGPD8 RAB3GAP2 IBTK BRAF PHIP TCP11L2 ZNF283 SLC25A46 ZNF322 BLTP3B ATG2B KIF27 DCUN1D4 VCPIP1 ZNF141 NCOA3 ALG11 RAPGEF6 MIER3 SEPSECS PPM1A TUT7 FAM135A BDP1
ZNF264 TRPM7 ZNF225 ARL5A USF3 MFN1 ZNF292 CFAP97 ATL2 ZBTB44 SCAMP1 BRWD1 USP45 CHIC1 PALS2 THUMPD1 IGIP ZNF654 CTD-2245F17.3 ZNF770 DPY19L4 NUFIP2 ZNF280D MON2 CCDC144BP
PANK3 GAPVD1 MTO1 ANKRD36C GK5 AKAP9 ZFP14 LIN7C PRDM5 ZNF780A CCDC14 SIKE1 FRYL AKT3 KMT2C WDR19 MBNL2 BAZ2B SLC60A2 ATE1 SHPRH MINDY2 SLC35A3 TMEM106B ZNF426
